Organism: Homo sapiens
Source: Harmonizome dataset TISSUES Text-mining Tissue Protein Expression Evidence Scores
Set type: tissue
Association: protein-tissue associations from automated text-mining of biomedical literature
Measurement: association by text-mining

Genes (50):
DEFB123, BPI, LRRC4C, PSME4, TNF, IL6, IL1B, LY96, ALB, HAUS3, TLR4, TLR2, SPAG7, KLHL27, LBP, PLCL1, SHD, LYZ, NOTO, CCL2, CXCL8, HM13, CRP, F3, HDAC11,
CA8, CSTB, HSD17B1, S100A12, ITGB8, ITGB6, ITGB7, CLDN11, SERPINB2, NEB, TLR6, AZU1, TP63, ITGB4, FGFR4, SFTPD, MAEA, GAL, CTSA, LTF, KLKB1, S100A8, TLR1, HAND2, FLNA

Set: amoebocyte
A cell (as a phagocyte) having amoeboid form or movements. (BRENDA Tissue and Enzyme Source Ontology, BTO_0000071)
